Organism: Caenorhabditis elegans
Source: Alliance of Genome Resources disease annotations
Evidence codes: IEA electronic annotation

Associated genes (1):
- Y67D8C.22 (G_PROTEIN_RECEP_F1_2 domain-containing protein;LMBR1-like membrane protein): implicated via orthology, IEA based on CLRN1 (Hsa)

Disease: retinitis pigmentosa 61
A retinitis pigmentosa that has material basis in mutation in the CLRN1 gene on chromosome 3q25.
Identifier: DOID:0110373
Synonyms: RP61
Parent terms: is a retinitis pigmentosa
